Organism: Homo sapiens
Source: SMPDB, Enrichment Map gene sets

Genes (21):
COL1A1, F10, F11, F12, F13A1, F13B, F2, F3, F5, F7, F8, F9, FGA, FGB, FGG, GGCX, KLKB1, PLAT, PLG, SERPINC1, VKORC1

Pathway: Heparin Action Pathway
Identifier: SMP0000274
